# Fecal Incontinence

Organism: Homo sapiens
Source: Enrichr library DisGeNET
Set type: genes associated with a disease
Resource: https://www.disgenet.org

Genes (9):
ABCD1, VANGL1, SLC16A2, PLP1, ZFYVE26, FUZ, FMR1, B2M, SLC9A6
